Organism: Danio rerio
Source: Gene Ontology annotations
Aspect: biological process
Evidence codes: ISS sequence or structural similarity

Genes annotated directly (2):
- gpr137ba (G protein-coupled receptor 137Ba): involved in, ISS
- meak7 (MTOR associated protein, eak-7 homolog): involved in, ISS

GO term: positive regulation of protein localization to lysosome
Any process that activates or increases the frequency, rate or extent of protein localization to lysosome.
Identifier: GO:0150032
Parent terms: is a regulation of protein localization to lysosome; is a positive regulation of protein localization
Regulates: positively regulates protein localization to lysosome
